ZBTB48 (zinc finger and BTB domain containing 48)
Homo sapiens, ChEA3 tissue library, adipose

Content: genes co-expressed with the factor in samples of this tissue

Co-expressed genes (300):
MXD3, OSBPL7, FLT3LG, SNORC, RP11-87C12.2, VWA5B2, TEKT3, IFITM5, PRPF38AP2, EIF1P3, RP11-420K14.9, HNRNPA1P4, OR4K8P, MYO3A, PIGFP2, ACTBP8, XXBAC-B562F10.11, ANXA2P2, RP11-20I23.1, MAFA, FRG1EP, AHSP, CH17-184J24.1, PLPPR3, ZNF80,
ANKUB1, CTD-3006G17.2, RP11-480I12.9, CTD-3105H18.18, KRT8P12, PON3, EPHA10, FTH1P10, ZNF257, SPTBN4, PCDHB5, LILRA5, OR5BK1P, LRRTM2, RP11-603J24.9, MYCL, ASPHD2, RP11-561B11.2, BLOC1S3, SAMD5, AMT, KCNMB3, DTYMK, SEPTIN1, RP4-791C19.1,
ZNF99, TOR1B, PEX39, MAP3K12, RBM14-RBM4, TAF5, STAP2, RCOR2, CYB5R2, H4C9, BRD7P2, POC5, TPRXL, BSDC1, KRI1, LBX2, TRPV3, CLASRP, PYCARD, RUBCNL, OLR1, SLC18A2, ZNF335, ESCO1, VPS26C,
HRNR, PTH1R, BRD9, ZNF687, UBE2Q2P2, PGS1, RNF25, TTC21A, DNAJC2, SCNN1A, RSAD1, RHEX, RNF121, RP11-47I22.4, PSMD9, FHIP1B, ANKZF1, ZSWIM9, PHF8, BCLAF3, MMAA, TMCC2, ZNF580, DNAJC4, MAU2,
STIL, COL4A6, ARMH3, PCIF1, IFT172, SUFU, KIAA1614, CDH12, TICAM2, ZFP62, SBK1, CPQ, PKD1L1, SLC10A5, RITA1, ZNF329, ABCC10, AKAP8L, EIF3FP3, PHACTR1, DBP, MRPL55, HEXD, PDXP, RGS12,
IL17RA, RXRB, STON2, CDC42P6, AOC4P, ZNF101, TPD52, PTRH2, PITX2, FPR2, SPPL2B, WWP2, H2BC9, ZNF559, GGA1, QSOX2, ERI2, NOVA2, UBE2O, WDR89, ZNF248, NAIP, PDZRN3, BBS9, SLC18B1,
ORMDL2, MAST3, FHOD1, ATG12, ACBD6, SIRAL1, FAM193B, OGFOD3, RP11-343C2.11, RFFL, KLHL2, SOX6, ARIH2, SLC16A10, COXFA4L2, MKNK1, ETNK2, REC8, CCP110, DISP2, DNAJC9, AC004386.4, VPS26B, PRAG1, RGMA,
SLC37A3, FCMR, DDX23, GSTM4, MORC2, RPS6KA4, BTBD19, CYTH2, ARHGAP25, JADE2, SAFB, GMCL1, RIOK2, VIPR1, NRGN, FOXP4, RPP14, MARK2, CDYL, SETD1B, EIF1B, GTPBP1, MED16, VAC14, C3AR1,
GTF2IP20, SLC35C1, MINK1, DHX38, DNM2, BBS2, RNASET2, RP11-307A17.2, MOSPD1, RSBN1L, POPDC1, NEK8, THTPA, ATXN7L3, MED15, RP11-231C14.4, PGPEP1, MAP2K7, EEPD1, MYO15B, DNAJC19, H4C16, PITHD1, DIP2A, GDI1,
TANGO2, OGDH, RCCD1, CYTH4, PHB2, ZDHHC16, GTF2E2, RGS16, MDFI, MARCHF8, MARF1, RPTOR, WDR13, NBPF11, SEMA6C, TMEM209, SLC52A2, MCF2L, TTPAL, ST8SIA1, UFD1, CEP250, ZNF430, TRIB2, NBPF26,
ERCC1, GYG1, TCTA, NCAPG2, TNFRSF1B, MGRN1, GNPDA2, PIM3, SEC24C, TMC5, SIK3, C12orf57, BIVM-ERCC5, NOTCH1, CMIP, SNRPG, SELENBP1, CTNNBIP1, RBM27, AFF2, PPM1F, MS4A6A, LEPROTL1, PTPRE, RGP1,
TYW3, ZCCHC2, TRAF3IP3, ROBO4, INO80E, IHO1, UHRF1, WIZ, ARHGAP33, NSUN2, VPS8, SNRNP70, FLII, GOT1, RHPN1, ENGASE, CNIH4, RPS6KA3, FTH1P5, MAP3K5, TINAGL1, PLAA, CASP3, MAN1B1, BLOC1S2
